Organism: Xenopus laevis
Source: Alliance of Genome Resources disease annotations (part 1 of 2)
Evidence codes: IEA electronic annotation

Associated genes (544):
- map4k4.L: implicated via orthology, IEA based on MAP4K4 (Hsa)
- igf1r.S: implicated via orthology, IEA based on IGF1R (Hsa)
- abce1.S: marker via orthology, IEA based on ABCE1 (Hsa)
- prl.S: marker via orthology, IEA based on PRL (Hsa)
- ptch1.S: marker via orthology, IEA based on PTCH1 (Hsa)
- bcorl1.L: marker via orthology, IEA based on BCORL1 (Hsa)
- grb7.S: marker via orthology, IEA based on GRB7 (Hsa)
- adipoq.S: implicated via orthology, IEA based on ADIPOQ (Hsa)
- nfe2l2.S: implicated via orthology, IEA based on NFE2L2 (Hsa)
- nf2.L: implicated via orthology, IEA based on NF2 (Hsa) | marker via orthology, IEA based on NF2 (Hsa)
- il10.L: implicated via orthology, IEA based on IL10 (Hsa)
- jak1.L: implicated via orthology, IEA based on JAK1 (Hsa)
- met.S: marker via orthology, IEA based on MET (Hsa) | implicated via orthology, IEA based on MET (Hsa)
- cxcr4.L: marker via orthology, IEA based on CXCR4 (Hsa)
- cat.3.S: implicated via orthology, IEA based on CAT (Hsa)
- dab2ip.L: marker via orthology, IEA based on DAB2IP (Hsa)
- arid2.L: marker via orthology, IEA based on ARID2 (Hsa) | implicated via orthology, IEA based on ARID2 (Hsa)
- fosl2.S: marker via orthology, IEA based on FOSL2 (Hsa)
- smg9.S (SMG9 nonsense mediated mRNA decay factor S homeolog): marker via orthology, IEA based on SMG9 (Hsa)
- hamp.S: implicated via orthology, IEA based on HAMP (Hsa)
- epcam.L (epithelial cell adhesion molecule L homeolog): marker via orthology, IEA based on EPCAM (Hsa)
- slco1b3.S: marker via orthology, IEA based on SLCO1B3 (Hsa)
- prl.2.L (prolactin, gene 2 L homeolog): marker via orthology, IEA based on PRL (Hsa)
- stim1.S: marker via orthology, IEA based on STIM1 (Hsa)
- plcg1.S: implicated via orthology, IEA based on PLCG1 (Hsa)
- tp53.L: implicated via orthology, IEA based on TP53 (Hsa)
- slc38a1.L: marker via orthology, IEA based on SLC38A1 (Hsa) | implicated via orthology, IEA based on SLC38A1 (Hsa)
- atg101.L (autophagy related 101 L homeolog): marker via orthology, IEA based on ATG101 (Hsa)
- klf4.L: implicated via orthology, IEA based on KLF4 (Hsa) | marker via orthology, IEA based on KLF4 (Hsa)
- plod3.S: marker via orthology, IEA based on PLOD3 (Hsa)
- ezh2.L: marker via orthology, IEA based on EZH2 (Hsa) | implicated via orthology, IEA based on EZH2 (Hsa)
- ryr3.S: implicated via orthology, IEA based on RYR3 (Hsa)
- fas.S: marker via orthology, IEA based on FAS (Hsa)
- axin2l.L: marker via orthology, IEA based on AXIN2 (Hsa)
- csk.S: marker via orthology, IEA based on CSK (Hsa)
- map2k4.S: marker via orthology, IEA based on MAP2K4 (Hsa)
- nr1h4.L: marker via orthology, IEA based on NR1H4 (Hsa)
- snrpe.L: implicated via orthology, IEA based on SNRPE (Hsa)
- wrap53.L: marker via orthology, IEA based on WRAP53 (Hsa)
- anxa6.L: marker via orthology, IEA based on ANXA6 (Hsa)
- abca1.S: marker via orthology, IEA based on ABCA1 (Hsa)
- axin2l.S: marker via orthology, IEA based on AXIN2 (Hsa)
- vdr.S: implicated via orthology, IEA based on VDR (Hsa)
- hamp.L: implicated via orthology, IEA based on HAMP (Hsa)
- azin1.S: implicated via orthology, IEA based on AZIN1 (Hsa)
- hdac2.S: marker via orthology, IEA based on HDAC2 (Hsa)
- chd5.S: marker via orthology, IEA based on CHD5 (Hsa)
- slc7a5.S: marker via orthology, IEA based on SLC7A5 (Hsa) | implicated via orthology, IEA based on SLC7A5 (Hsa)
- apoc1.L: marker via orthology, IEA based on APOC1 (Hsa)
- ccl5.S: implicated via orthology, IEA based on CCL5 (Hsa)
- soat2.L: implicated via orthology, IEA based on SOAT2 (Hsa)
- cops5.L: marker via orthology, IEA based on COPS5 (Hsa)
- ercc2.L: implicated via orthology, IEA based on ERCC2 (Hsa)
- erbb3.L: marker via orthology, IEA based on ERBB3 (Hsa)
- jund.L: marker via orthology, IEA based on JUND (Hsa)
- hnrnpl.S: implicated via orthology, IEA based on HNRNPL (Hsa)
- prl.L: marker via orthology, IEA based on PRL (Hsa)
- ccl5.L: implicated via orthology, IEA based on CCL5 (Hsa)
- myd88.S: marker via orthology, IEA based on MYD88 (Hsa) | implicated via orthology, IEA based on MYD88 (Hsa)
- smad10.S: marker via orthology, IEA based on SMAD4 (Hsa)
- tlr9.L: marker via orthology, IEA based on TLR9 (Hsa)
- ddr2.S: marker via orthology, IEA based on DDR2 (Hsa)
- jak1.S: implicated via orthology, IEA based on JAK1 (Hsa)
- kdm6a.L: implicated via orthology, IEA based on KDM6A (Hsa)
- uri1.S: implicated via orthology, IEA based on URI1 (Hsa)
- g6pc1.3.S: implicated via orthology, IEA based on G6PC1 (Hsa)
- pdcd1.S: implicated via orthology, IEA based on PDCD1 (Hsa)
- tlr2.L: implicated via orthology, IEA based on TLR2 (Hsa)
- map3k1.L: marker via orthology, IEA based on MAP3K1 (Hsa)
- cebpb.S: marker via orthology, IEA based on CEBPB (Hsa)
- jund.2.S: marker via orthology, IEA based on JUND (Hsa)
- axin1.S: implicated via orthology, IEA based on AXIN1 (Hsa) | marker via orthology, IEA based on AXIN1 (Hsa)
- ddr2l.S: marker via orthology, IEA based on DDR2 (Hsa)
- dynlrb1.S: marker via orthology, IEA based on DYNLRB1 (Hsa)
- ccnd1.L: implicated via orthology, IEA based on CCND1 (Hsa)
- cbx4.L: marker via orthology, IEA based on CBX4 (Hsa) | implicated via orthology, IEA based on CBX4 (Hsa)
- fgfr4.L: marker via orthology, IEA based on FGFR4 (Hsa)
- ccng1.L: marker via orthology, IEA based on CCNG1 (Hsa) | implicated via orthology, IEA based on CCNG1 (Hsa)
- itih4.S: marker via orthology, IEA based on ITIH4 (Hsa)
- egfr.L: marker via orthology, IEA based on EGFR (Hsa)
- apoa1.S: marker via orthology, IEA based on APOA1 (Hsa)
- smc3.L: implicated via orthology, IEA based on SMC3 (Hsa)
- ddx3x.S: marker via orthology, IEA based on DDX3X (Hsa)
- myc.S: marker via orthology, IEA based on MYC (Hsa) | implicated via orthology, IEA based on MYC (Hsa)
- ctla4.L: implicated via orthology, IEA based on CTLA4 (Hsa) | marker via orthology, IEA based on CTLA4 (Hsa)
- ikzf1.S: marker via orthology, IEA based on IKZF1 (Hsa)
- ca12.L: marker via orthology, IEA based on CA12 (Hsa)
- ak3.S: marker via orthology, IEA based on AK3 (Hsa)
- tyms.L (thymidylate synthetase L homeolog): implicated via orthology, IEA based on TYMS (Hsa)
- smarcb1.S: marker via orthology, IEA based on SMARCB1 (Hsa)
- golm1.S: marker via orthology, IEA based on GOLM1 (Hsa)
- ddr1.S: marker via orthology, IEA based on DDR1 (Hsa)
- uri1.L: implicated via orthology, IEA based on URI1 (Hsa)
- snw1.S: marker via orthology, IEA based on SNW1 (Hsa)
- ttr.S: marker via orthology, IEA based on TTR (Hsa)
- tnf.S: implicated via orthology, IEA based on TNF (Hsa)
- fes.S: implicated via orthology, IEA based on FES (Hsa)
- cab39.L (calcium binding protein 39 L homeolog): marker via orthology, IEA based on CAB39 (Hsa) | implicated via orthology, IEA based on CAB39 (Hsa)
- fbxo11.L: marker via orthology, IEA based on FBXO11 (Hsa)
- cbx7.S: marker via orthology, IEA based on CBX7 (Hsa)
- pnpla3.S: implicated via orthology, IEA based on PNPLA3 (Hsa)
- gstm1.S: implicated via orthology, IEA based on GSTM1 (Hsa)
- ckap4.S: marker via orthology, IEA based on CKAP4 (Hsa)
- ptch1.L: marker via orthology, IEA based on PTCH1 (Hsa)
- epo.L: marker via orthology, IEA based on EPO (Hsa)
- hnrnph1.S: marker via orthology, IEA based on HNRNPH1 (Hsa)
- hnrnpa1.L: marker via orthology, IEA based on HNRNPA1 (Hsa)
- traf7.L: implicated via orthology, IEA based on TRAF7 (Hsa)
- kdm1a.S: marker via orthology, IEA based on KDM1A (Hsa)
- kdm5c.S: marker via orthology, IEA based on KDM5C (Hsa)
- spop.S (speckle type POZ protein S homeolog): implicated via orthology, IEA based on SPOP (Hsa)
- anxa6.S (annexin A6 S homeolog): marker via orthology, IEA based on ANXA6 (Hsa)
- mthfr.S: implicated via orthology, IEA based on MTHFR (Hsa)
- cep164.S (centrosomal protein 164kDa S homeolog): implicated via orthology, IEA based on CEP164 (Hsa)
- cyp2k4.4.L: implicated via orthology, IEA based on CYP2E1 (Hsa)
- neil3.S: marker via orthology, IEA based on NEIL3 (Hsa)
- nkx3-1.L: marker via orthology, IEA based on NKX3-1 (Hsa)
- nfkb1.S: implicated via orthology, IEA based on NFKB1 (Hsa)
- foxp3.S: marker via orthology, IEA based on FOXP3 (Hsa)
- plod3.L: marker via orthology, IEA based on PLOD3 (Hsa)
- cbfb.L: marker via orthology, IEA based on CBFB (Hsa)
- tp53.S: implicated via orthology, IEA based on TP53 (Hsa)
- g6pc1.2.L: implicated via orthology, IEA based on G6PC1 (Hsa)
- foxo1.L: marker via orthology, IEA based on FOXO1 (Hsa)
- hnrnpd.L: marker via orthology, IEA based on HNRNPD (Hsa)
- ptpn13.L: implicated via orthology, IEA based on PTPN13 (Hsa)
- rad21.L: implicated via orthology, IEA based on RAD21 (Hsa) | marker via orthology, IEA based on RAD21 (Hsa)
- flt3.L: implicated via orthology, IEA based on FLT3 (Hsa)
- dynlrb1.L: marker via orthology, IEA based on DYNLRB1 (Hsa)
- axin1.L: marker via orthology, IEA based on AXIN1 (Hsa) | implicated via orthology, IEA based on AXIN1 (Hsa)
- hnrnpa2b1.S: marker via orthology, IEA based on HNRNPA2B1 (Hsa)
- ttr.L: marker via orthology, IEA based on TTR (Hsa)
- e2f1.L: implicated via orthology, IEA based on E2F1 (Hsa)
- cbl.L: marker via orthology, IEA based on CBL (Hsa)
- smad4.S: marker via orthology, IEA based on SMAD4 (Hsa)
- foxa1.L: marker via orthology, IEA based on FOXA1 (Hsa) | implicated via orthology, IEA based on FOXA1 (Hsa)
- gpx1.L: implicated via orthology, IEA based on GPX1 (Hsa)
- il10.S: implicated via orthology, IEA based on IL10 (Hsa)
- kcnh1.L: marker via orthology, IEA based on KCNH1 (Hsa)
- ddx3x.L: marker via orthology, IEA based on DDX3X (Hsa)
- il6.L: implicated via orthology, IEA based on IL6 (Hsa)
- mapk1.S: marker via orthology, IEA based on MAPK1 (Hsa)
- gpc1.S: marker via orthology, IEA based on GPC1 (Hsa)
- pik3ca.S: implicated via orthology, IEA based on PIK3CA (Hsa)
- fubp1.S: marker via orthology, IEA based on FUBP1 (Hsa)
- hdac4.S: marker via orthology, IEA based on HDAC4 (Hsa)
- dab2ip.S (DAB2 interacting protein S homeolog): marker via orthology, IEA based on DAB2IP (Hsa)
- jag1.S: marker via orthology, IEA based on JAG1 (Hsa)
- ccnd1.S: implicated via orthology, IEA based on CCND1 (Hsa)
- g6pd.L: marker via orthology, IEA based on G6PD (Hsa)
- efemp1.S: marker via orthology, IEA based on EFEMP1 (Hsa)
- cxcl10.S: marker via orthology, IEA based on CXCL10 (Hsa)
- prdm1.S (PR domain 1 S homeolog): marker via orthology, IEA based on PRDM1 (Hsa)
- tp73.S: marker via orthology, IEA based on TP73 (Hsa)
- gstt1.L: implicated via orthology, IEA based on GSTT1 (Hsa)
- alb.S: marker via orthology, IEA based on ALB (Hsa) | implicated via orthology, IEA based on ALB (Hsa)
- tet2.L: marker via orthology, IEA based on TET2 (Hsa) | implicated via orthology, IEA based on TET2 (Hsa)
- fes.L: implicated via orthology, IEA based on FES (Hsa)
- hras.L: implicated via orthology, IEA based on HRAS (Hsa)
- cat.L: implicated via orthology, IEA based on CAT (Hsa)
- kat2b.L: marker via orthology, IEA based on KAT2B (Hsa)
- blzf1.L: marker via orthology, IEA based on BLZF1 (Hsa)
- stat4.L: implicated via orthology, IEA based on STAT4 (Hsa)
- snw1.L: marker via orthology, IEA based on SNW1 (Hsa)
- hdac4.L: marker via orthology, IEA based on HDAC4 (Hsa)
- tbx3.S: marker via orthology, IEA based on TBX3 (Hsa)
- plk4.S (polo like kinase 4 S homeolog): marker via orthology, IEA based on PLK4 (Hsa)
- arhgap44.S: marker via orthology, IEA based on ARHGAP44 (Hsa)
- runx3.S: marker via orthology, IEA based on RUNX3 (Hsa)
- fubp1.L: marker via orthology, IEA based on FUBP1 (Hsa)
- spop.L: implicated via orthology, IEA based on SPOP (Hsa)
- gstp1.L: marker via orthology, IEA based on GSTP1 (Hsa)
- enah.L: marker via orthology, IEA based on ENAH (Hsa)
- runx3.L: marker via orthology, IEA based on RUNX3 (Hsa)
- lrp1b.L: implicated via orthology, IEA based on LRP1B (Hsa)
- ppp1r9b.L: marker via orthology, IEA based on PPP1R9B (Hsa)
- mapk8.L: marker via orthology, IEA based on MAPK8 (Hsa)
- smad7.L: marker via orthology, IEA based on SMAD7 (Hsa)
- abca1.L: marker via orthology, IEA based on ABCA1 (Hsa)
- src.S: marker via orthology, IEA based on SRC (Hsa)
- cdk12.L: marker via orthology, IEA based on CDK12 (Hsa)
- pik3ca.L: implicated via orthology, IEA based on PIK3CA (Hsa)
- il1b.L: implicated via orthology, IEA based on IL1B (Hsa)
- kdr.L: implicated via orthology, IEA based on KDR (Hsa) | marker via orthology, IEA based on KDR (Hsa)
- hnrnpa1.S: marker via orthology, IEA based on HNRNPA1 (Hsa)
- htra1.L: marker via orthology, IEA based on HTRA1 (Hsa)
- lztr1.L: implicated via orthology, IEA based on LZTR1 (Hsa)
- g6pc1.3.L: implicated via orthology, IEA based on G6PC1 (Hsa)
- anxa2.S: marker via orthology, IEA based on ANXA2 (Hsa)
- alb.L: marker via orthology, IEA based on ALB (Hsa) | implicated via orthology, IEA based on ALB (Hsa)
- plk4.L: marker via orthology, IEA based on PLK4 (Hsa)
- mtrr.L: implicated via orthology, IEA based on MTRR (Hsa)
- il1b.S: implicated via orthology, IEA based on IL1B (Hsa)
- gpx3.L: implicated via orthology, IEA based on GPX3 (Hsa) | marker via orthology, IEA based on GPX3 (Hsa)
- fosl2.L: marker via orthology, IEA based on FOSL2 (Hsa)
- ppp1r9b.S: marker via orthology, IEA based on PPP1R9B (Hsa)
- hnrnpab.S: implicated via orthology, IEA based on HNRNPAB (Hsa)
- kdm3a.S: marker via orthology, IEA based on KDM3A (Hsa)
- ddr1.L: marker via orthology, IEA based on DDR1 (Hsa)
- prdm1.L: marker via orthology, IEA based on PRDM1 (Hsa)
- runx1.L: marker via orthology, IEA based on RUNX1 (Hsa)
- smo.S: implicated via orthology, IEA based on SMO (Hsa)
- cdk1.L: marker via orthology, IEA based on CDK1 (Hsa)
- cxcr4.S: marker via orthology, IEA based on CXCR4 (Hsa)
- igf2.S (insulin like growth factor 2 S homeolog): implicated via orthology, IEA based on IGF2 (Hsa)
- smc3.S: implicated via orthology, IEA based on SMC3 (Hsa)
- jag1.L: marker via orthology, IEA based on JAG1 (Hsa)
- phf6.L: marker via orthology, IEA based on PHF6 (Hsa)
- bcorl1.S: marker via orthology, IEA based on BCORL1 (Hsa)
- lep.S: implicated via orthology, IEA based on LEP (Hsa) | marker via orthology, IEA based on LEP (Hsa)
- met.L: marker via orthology, IEA based on MET (Hsa) | implicated via orthology, IEA based on MET (Hsa)
- ass1.L: implicated via orthology, IEA based on ASS1 (Hsa) | marker via orthology, IEA based on ASS1 (Hsa)
- rit1.L: implicated via orthology, IEA based on RIT1 (Hsa)
- faslg.L: marker via orthology, IEA based on FASLG (Hsa)
- tet2.S (tet methylcytosine dioxygenase 2 S homeolog): implicated via orthology, IEA based on TET2 (Hsa) | marker via orthology, IEA based on TET2 (Hsa)
- pdgfrl.L: implicated via orthology, IEA based on PDGFRL (Hsa)
- hnf4a.L: marker via orthology, IEA based on HNF4A (Hsa)
- mtor.L: marker via orthology, IEA based on MTOR (Hsa)
- tp73.L: marker via orthology, IEA based on TP73 (Hsa)
- wnt2.L: implicated via orthology, IEA based on WNT2 (Hsa)
- runx1.S: marker via orthology, IEA based on RUNX1 (Hsa)
- xrcc1.S: implicated via orthology, IEA based on XRCC1 (Hsa)
- fgf19.S: implicated via orthology, IEA based on FGF19 (Hsa)
- ezh2.S: implicated via orthology, IEA based on EZH2 (Hsa) | marker via orthology, IEA based on EZH2 (Hsa)
- kdm5c.L: marker via orthology, IEA based on KDM5C (Hsa)
- map2k4.L: marker via orthology, IEA based on MAP2K4 (Hsa)
- kif1b.S: implicated via orthology, IEA based on KIF1B (Hsa) | marker via orthology, IEA based on KIF1B (Hsa)
- akr1b1.L: marker via orthology, IEA based on AKR1B1 (Hsa)
- six1.L: marker via orthology, IEA based on SIX1 (Hsa)
- ttk.S: marker via orthology, IEA based on TTK (Hsa)
- ywhaz.L: marker via orthology, IEA based on YWHAZ (Hsa)
- phf6.S: marker via orthology, IEA based on PHF6 (Hsa)
- atg101.S: marker via orthology, IEA based on ATG101 (Hsa)
- vegfa.L: implicated via orthology, IEA based on VEGFA (Hsa) | marker via orthology, IEA based on VEGFA (Hsa)
- polg.L: implicated via orthology, IEA based on POLG (Hsa)
- apoa4.L: marker via orthology, IEA based on APOA4 (Hsa)
- klf4.S: implicated via orthology, IEA based on KLF4 (Hsa) | marker via orthology, IEA based on KLF4 (Hsa)
- serpinf1.L: marker via orthology, IEA based on SERPINF1 (Hsa)
- rictor.S: marker via orthology, IEA based on RICTOR (Hsa)
- sf3b1.S: implicated via orthology, IEA based on SF3B1 (Hsa) | marker via orthology, IEA based on SF3B1 (Hsa)
- egf.L: implicated via orthology, IEA based on EGF (Hsa)
- arid1a.L: implicated via orthology, IEA based on ARID1A (Hsa) | marker via orthology, IEA based on ARID1A (Hsa)
- aspm.L: marker via orthology, IEA based on ASPM (Hsa)
- igf2r.L: implicated via orthology, IEA based on IGF2R (Hsa)
- mtdh.S (metadherin S homeolog): implicated via orthology, IEA based on MTDH (Hsa)
- il6.S: implicated via orthology, IEA based on IL6 (Hsa)
- flt3.S: implicated via orthology, IEA based on FLT3 (Hsa)
- sf3b4.L: marker via orthology, IEA based on SF3B4 (Hsa)
- hnf1a.S: implicated via orthology, IEA based on HNF1A (Hsa)
- cadm2.L: marker via orthology, IEA based on CADM2 (Hsa)
- nkx3-1.S: marker via orthology, IEA based on NKX3-1 (Hsa)
- ass1p.S: marker via orthology, IEA based on ASS1 (Hsa) | implicated via orthology, IEA based on ASS1 (Hsa)
- epcam.S: marker via orthology, IEA based on EPCAM (Hsa)
- ikzf1.L: marker via orthology, IEA based on IKZF1 (Hsa)
- aldh7a1.S (aldehyde dehydrogenase 7 family member A1 S homeolog): marker via orthology, IEA based on ALDH7A1 (Hsa)
- akt1.L: marker via orthology, IEA based on AKT1 (Hsa)
- wnt2.S: implicated via orthology, IEA based on WNT2 (Hsa)
- f2.L: marker via orthology, IEA based on F2 (Hsa)
- apoa1.L: marker via orthology, IEA based on APOA1 (Hsa)
- fbxo11.S (F-box protein 11 S homeolog): marker via orthology, IEA based on FBXO11 (Hsa)
- prex2.S: marker via orthology, IEA based on PREX2 (Hsa)
- cdk12.S: marker via orthology, IEA based on CDK12 (Hsa)
- cebpb.L: marker via orthology, IEA based on CEBPB (Hsa)
- insr.S: marker via orthology, IEA based on INSR (Hsa)
- mapk8.S: marker via orthology, IEA based on MAPK8 (Hsa)
- vhl.L: marker via orthology, IEA based on VHL (Hsa)
- gpc3.L: marker via orthology, IEA based on GPC3 (Hsa)
- pdgfc.L: implicated via orthology, IEA based on PDGFC (Hsa)
- tlr2.S: implicated via orthology, IEA based on TLR2 (Hsa)
- sod2.S: implicated via orthology, IEA based on SOD2 (Hsa) | marker via orthology, IEA based on SOD2 (Hsa)
- hif1a.L: marker via orthology, IEA based on HIF1A (Hsa)
- cbx2.S: marker via orthology, IEA based on CBX2 (Hsa)
- snd1.S: implicated via orthology, IEA based on SND1 (Hsa)
- nfkbia.S: implicated via orthology, IEA based on NFKBIA (Hsa)
- socs1.S: implicated via orthology, IEA based on SOCS1 (Hsa)
- faslg.S: marker via orthology, IEA based on FASLG (Hsa)
- nf2.S: marker via orthology, IEA based on NF2 (Hsa) | implicated via orthology, IEA based on NF2 (Hsa)
- kmt2b.S: implicated via orthology, IEA based on KMT2B (Hsa)
- src.L: marker via orthology, IEA based on SRC (Hsa)
- kat2b.S (K(lysine) acetyltransferase 2B S homeolog): marker via orthology, IEA based on KAT2B (Hsa)

Disease: hepatocellular carcinoma
A liver carcinoma that has material basis in undifferentiated hepatocytes and located in the liver.
Identifier: DOID:684
Synonyms: adult liver cancer; adult liver cancers; HCC; hepatocellular cancer; hepatocellular cancers; hepatocellular carcinomas
Parent terms: is a adenocarcinoma; is a liver carcinoma
Child terms with annotated genes: Ruijs-Aalfs syndrome (1); fibrolamellar carcinoma (7); hepatocellular clear cell carcinoma (9)
